Abnormal Vagina Orifice Morphology MP:0001142
Mus musculus, Enrichr library MGI Mammalian Phenotype Level 4 2024

Set type: genes associated with a phenotype
Resource: http://www.informatics.jax.org/

Genes (9):
- Ddr2 (discoidin domain receptor family, member 2)
- Egfr (epidermal growth factor receptor)
- Fshr (follicle stimulating hormone receptor)
- Gata5 (GATA binding protein 5)
- Gnrh1 (gonadotropin releasing hormone 1)
- Kiss1 (KiSS-1 metastasis-suppressor)
- Lep (leptin)
- Lhcgr (luteinizing hormone/choriogonadotropin receptor)
- Tbx3 (T-box 3)
